Gene list: Chromosome 14q terminal deletion
Species: Homo sapiens
Database: Enrichr library Rare Diseases AutoRIF ARCHS4 Predictions
Set type: genes associated with a disease
Resource: https://amp.pharm.mssm.edu/geneshot/

Genes (200):
HDAC4 APBB1IP VAV1 FMNL1 SLC11A1 SLC39A8 SH3BP1 SIGLEC9 FCGR2B AC013264.1 PTAFR TRAPPC10 TLR2 MYO18A KDM2A SP100 ZNF710 AKNA DOCK2 GTF2IP20 MAPKBP1 KCNAB2 STAT5B IRAK3 PIK3CD
CD53 GPR84 TESK1 SYK WDR81 CDC42SE1 CTDP1 CD163 SLC43A2 MTMR10 CFLAR ARHGAP30 HK3 AKAP13 AP5B1 RREB1 GNA15 LILRB1 ARHGEF2 SIRPA PTPN6 RNF213 FERMT3 TMBIM1 CTSS
CYTH1 AOAH LAPTM5 OGFRL1 TBC1D2B CAPG ACSL1 HCK RCSD1 STAT5A IGF2R CCDC88C SYNE3 PTPRC NRROS CHCT1 OR7E156P IL10RA CCDC69 OR7E101P PILRA PTPRE ARRB1 ZMYND15 EHBP1L1
TOM1 DDX60L ZNF646 MKRN1 CLEC5A TNFSF13 PTK2B MAN2B1 THEMIS2 TTC7A PIK3AP1 MARF1 TRPV2 DGKZ ELF1 LYST STK4 IL6R PLCB2 PIK3CG ALOX5 FBRS SLAMF8 GRK2 ADGRE2
TLN1 SUN2 DENND3 RELT LYN ARAP1 TRANK1 CXCL16 SIK3 SH3TC1 TLR8 PIK3R5 DNM2 WIPF1 GMIP ARHGAP31 CHST15 SLC12A6 DOCK11 ATM KIAA0040 CD68 CTSD PCNX1 LCP1
HCLS1 PTPRJ PPM1M HTT MADD FKBP15 NLRC5 NCKAP1L RASSF4 CTB-133G6.1 SLC15A3 MCL1 ITGAX EP300 NOTCH1 TMEM127 SPI1 STIM1 CD84 LILRB4 CYTH4 PSD4 PPP6R1 OSCAR TBXAS1
UTRN LAIR1 NEURL4 DENND4B MMP9 CD14 STAT6 IQSEC1 CCR1 KLF13 FBP1 ADCY7 GAK PARVG PLEKHM2 MYCBP2 CYBB NUMA1 IKZF1 RPTOR ZFYVE26 E2F3P1 EMILIN2 NCF2 MYO9B
LCP2 ITGAM SPN IL17RA MEF2D CSF1R SSH2 RBM33 MYO1G RTP5 MRTFA PLEKHO2 LGALS9 CD4 TMEM63A ATXN7 SLC66A2 RAPGEF1 RPS6KA1 VSIG4 SORL1 CBL CHST11 CRTC3 USF1
